cellular response to vasopressin
Mus musculus, Gene Ontology annotations

Any process that results in a change in state or activity of a cell (in terms of movement, secretion, enzyme production, gene expression, etc.) as a result of a vasopressin stimulus.

Identifier: GO:1904117
Parent terms: is a cellular response to peptide hormone stimulus; is a response to vasopressin
Aspect: biological process
Evidence codes: IEA electronic annotation; IMP mutant phenotype; ISO sequence orthology; NAS non-traceable author statement

Genes annotated directly (6):
- Scnn1b (sodium channel, nonvoltage-gated 1 beta): involved in, NAS PMID:24419567
- Plcb1 (phospholipase C, beta 1): involved in, ISO; IEA
- Adcy6 (adenylate cyclase 6): involved in, IMP PMID:20466003
- Scnn1a (sodium channel, nonvoltage-gated 1 alpha): involved in, NAS PMID:24419567
- Cdc6 (cell division cycle 6): involved in, IEA
- Scnn1g (sodium channel, nonvoltage-gated 1 gamma): involved in, NAS PMID:24419567

Complexes and other annotated entities (1):
- Amiloride-sensitive sodium channel complex, alpha-beta-gamma: involved in, NAS PMID:24419567
